MXI1 (MAX interactor 1, dimerization protein) (part 7 of 7)
Homo sapiens, UniBind robust binding sites

Method: ChIP-seq peaks with a well-placed motif match, within 1000 bases of a transcription start site; from most of the collection's experiments

Genes with a site, most supported first, continued:
ZNF814, ZNF417, ENSG00000269476, ZNF606, ZNF606-AS1, ZSCAN18, AC116609.2, PXDN, MYT1L, ENSG00000289941, ENSG00000288786, RPS7, LOC124907726, COLEC11, AC108025.1, RSAD2, CMPK2, RNF144A, ENSG00000236790, AC092617.1, ASAP2, AC010969.1, ATP6V1C2, FLJ33534, CIMIP5,
ENSG00000230952, AC099344.2, LOC105373429, GREB1, ENSG00000239899, MIR3681, MIR3681HG, ENSG00000290030, LRATD1, MYCN, MYCNOS, RAD51AP2, OSR1, TTC32, ENSG00000271991, ENSG00000290108, HS1BP3-IT1, APOB, KLHL29, ATAD2B, WDCP, TP53I3, ITSN2, NCOA1, EFR3B,
ENSG00000235072, DRC1, CIMIP2C, DPYSL5, ABHD1, UCN, PPM1G, MRPL33, BABAM2-AS2, FOSL2-AS1, TOGARAM2, GALNT14, EHD3, DPY30, ENSG00000288937, YIPF4, LTBP1, LINC02613, ARHGEF33, LOC375196, CDKL4, LINC02898, VDAC1P13, ENSG00000232202, PPM1B,
ENSG00000273106, ENSG00000285542, ENSG00000276229, ENSG00000277311, ENSG00000276048, SIX3, SIX3-AS1, AC093833.1, AC009236.2, RHOQ-AS1, PIGF, AC093732.1, FBXO11, LOC100506235, LHCGR, ENSG00000279956, NRXN1, MTIF2, B3GNT2, LINC02579, ENSG00000226756, SPRED2, ENSG00000226819, MEIS1-AS2, AC017083.2,
ANXA4, SNRNP27, LINC01816, TIA1, TGFA, ENSG00000277764, ANKRD53, PAIP2B, SPR, SFXN5, BOLA3, BOLA3-DT, MOB1A, RTKN, LBX2, LBX2-AS1, TLX2, DQX1, LOXL3, LOC102724497, EVA1A, MRPL19, LRRTM4, CTNNA2, ENSG00000229385,
ENSG00000186854, TCF7L1, GGCX, VAMP8, RNU1-38P, ATOH8, MRPL35, REEP1, CD8A, KRCC1, KCNIP3, LINC03052, ENSG00000291126, AC092675.1, CNGA3, AC092675.2, UNC50, COA5, AFF3, AC092667.1, LINC01104, LONRF2, CHST10, AC092168.2, ENSG00000230140,
CREG2, RFX8, ENSG00000281162, ENSG00000289167, IL1R1, IL18R1, SLC9A2, ROSSALIND, FHL2, ST6GAL2, LINC01886, ENSG00000271284, BUB1, LOC105373554, ENSG00000278962, IL1RN, PAX8-AS1, PAX8, AC110769.2, LINC01191, CCDC93, ENSG00000279227, TMEM37, SCTR-AS1, EPB41L5,
GLI2, LOC124907880, CNTNAP5, CNTNAP5-DT, HS6ST1, LINC02572, ENSG00000286957, ENSG00000291116, RAB6C, RAB6C-AS1, SMPD4, MZT2B, ENSG00000234398, SMIM39, ENSG00000290902, LYPD1, MGAT5, RAB3GAP1, LCT-AS1, CXCR4, ENSG00000289974, HNMT, LRP1B, KYNU, ENSG00000275372,
ENSG00000232606, ENSG00000287115, LYPD6, CACNB4, ENSG00000283228, GALNT13, AC074099.1, GPD2, ACVR1, AC005042.2, BAZ2B, MARCHF7, AC009961.1, CD302, AC009961.4, MIR4785, DPP4, ENSG00000230918, FIGN, GRB14, CSRNP3, GALNT3, AC009495.3, SCN9A, ENSG00000254552,
ERICH2, ENSG00000234350, CYBRD1, DLX1, ITGA6, AC078883.2, ALDH7A1P2, WIPF1, ATF2, MIR933, AC096649.1, HOXD10, HOXD9, HOXD8, HOXD3, HOXD1, HAGLR, MIR7704, MTX2, LINC01116, LINC01117, IFT70B, RBM45, PLEKHA3, ENSG00000237298,
CWC22, NEUROD1, CERKL, ITGAV, ZSWIM2, MIR1245A, MIR1245B, OSGEPL1, OSGEPL1-AS1, INPP1, MFSD6, NEMP2, NEMP2-DT, AC006460.2, AC006460.1, ENSG00000233766, HECW2, SATB2-AS1, TYW5, MAIP1, NIF3L1, PPIL3, ORC2, ENSG00000183308, STRADB,
TRAK2, CATSPERT, MPP4, CDK15, FZD7, AC069148.1, ENSG00000289026, PARD3B, ENSG00000227946, INO80D, ENSG00000229647, CREB1, ENSG00000223725, UNC80, RPE, CPS1, ABCA12, PECR, TMEM169, RPL37A, RPL37A-DT, DIRC3, TNS1-AS1, CATIP, CYP27A1,
WNT6, CDK5R2, LINC01494, FEV, MIR3131, NHEJ1, STK16, GLB1L, AC114803.1, PTPRN, STK11IP, EPHA4, KCNE4, SERPINE2, FAM124B, AGFG1, MIR5703, SLC19A3, CCL20, DAW1, ENSG00000183514, DNER, TRIP12, FBXO36, SP140L,
SP100, ITM2C, C2orf72, AC009407.1, PSMD1, PDE6D, NPPC, GIGYF2, NGEF, LOC101928881, AGAP1-IT1, LOC105373953, COL6A3, RAB17, RAB17-DT, AC012076.1, ENSG00000279484, ERFE, AC145625.2, TWIST2, MIR4269, GPC1, KIF1A, CROCC2, SNED1,
AC093585.1, LOC105373973, BOK, LOC105373974, CSNK2A1, TCF15, RSPO4, TMEM74B, RAD21L1, SNPH, CPXM1, DDRGK1, ADRA1D, CHGB, CRLS1, MCM8-AS1, TMX4, ENSG00000229766, LAMP5, LAMP5-AS1, PAK5, MIR6870, LOC102606466, AL133331.1, AL050320.1,
SEL1L2, MACROD2, PCSK2, AL359511.3, BFSP1, RBBP9, LINC00652, LCDR, FOXA2, ENSG00000230400, LOC124904963, CST3, CST5, LOC284798, ENSG00000279322, ENSG00000282870, ENSG00000282995, DUX4L37, HM13-IT1, HM13-AS1, DUSP15, PDRG1, ENSG00000226239, AL121583.1, ASXL1,
AL034550.1, BPIFB2, LOC124904890, ITCH, ENSG00000289720, ENSG00000181741, AL109923.1, GGT7, ACSS2, PROCR, AL356652.1, MIR1289-1, AL035420.3, ENSG00000232406, MYL9, NDRG3, CTNNBL1, TGM2, SNORA71A, SNHG11, PPP1R16B, RN7SL116P, MAFB, LPIN3, L3MBTL1,
JPH2, GDAP1L1, ADA, LINC01260, KCNK15, AL118522.1, RIMS4, RNU6ATAC38P, TNNC2, SNX21, ACOT8, ZSWIM3, CDH22, ENSG00000215452, AL133520.1, SLC2A10, EYA2, LOC100131496, ZMYND8, ENSG00000289848, RNU6-563P, DDX27, CEBPB, LINC01270, RN7SL672P,
BCAS4, KCNG1, TSHZ2, ENSG00000235415, ENSG00000236352, CTCFL, APCDD1L, LINC01711, STX16, STX16-NPEPL1, ENSG00000215440, MIR298, AL132655.2, MIR296, AL121917.2, CTSZ, PHACTR3, SYCP2, CDH4, LOC105372705, ENSG00000275437, ENSG00000277496, SLCO4A1-AS1, AL117379.1, ENSG00000225978,
HAR1B, ENSG00000274915, AL096828.6, MIR124-3, BIRC7, KCNQ2, EEF1A2, LOC105372725, PTK6, STMN3, ENSG00000273047, ZBTB46, C20orf204, MYT1, PCMTD2, ANKRD20A18P, HSPA13, AP001172.2, BTG3-AS1, AP000233.1, MIR155HG, ADAMTS5, LINC00161, TIAM1-AS1, MIS18A,
MIS18A-AS1, SON, ATP5PO, RUNX1-AS1, CBR3, CLDN14-AS1, ENSG00000289221, CLDN14, AP000696.2, SIM2, KCNJ6, DSCR4, DSCR8, ENSG00000205622, AF129408.1, GET1, B3GALT5, B3GALT5-AS1, BACE2, MIR3197, FAM3B, MX2, MX1, ABCG1, RNA5SP492,
PDE9A, ENSG00000237864, AP001062.1, ENSG00000182912, PTTG1IP, ENSG00000289009, ITGB2, PICSAR, BX322557.1, LINC01694, ENSG00000205424, AP001476.2, COL6A2, ENSG00000227438, SPATC1L, ENSG00000228404, TMEM121B, LINC01664, ADA2, MIR3198-1, TUBA8, DGCR5, DGCR2, UFD1-AS1, C22orf39,
GP1BB, LINC00896, MED15, AC007731.3, ENSG00000290981, AIFM3, BCRP2, PPIL2, TOP3B, IGLV4-69, ENSG00000211673, ENSG00000275609, GGT5, SNRPD3, GGT1, SGSM1, SEZ6L, LOC105372971, ASPHD2, LINC01638, CCDC117, GAS2L1, ZMAT5, UQCR10, MTMR3,
RNF215, TCN2, MORC2, TUG1, SELENOM, LIMK2, PIK3IP1, ENSG00000228839, ENSG00000285404, ENSG00000230866, RFPL2, SLC5A4-AS1, RTCB, RASD2, APOL4, MIR6819, Z82215.1, CACNG2, ENSG00000234688, Z80897.1, PVALB, Z82185.1, ELFN2, CDC42EP1, SH3BP1,
ENSG00000285304, LGALS1, PLA2G6, TMEM184B, KDELR3, DNAL4, APOBEC3C, ENSG00000284554, PDGFB, AL031590.1, LOC124905119, SYNGR1, ENSG00000261202, EP300, EP300-AS1, ENSG00000235513, SMIM45, SEPTIN3, PHETA2, RRP7A, RRP7BP, BIK, SCUBE1, PHF21B, SMC1B,
RIBC2, WNT7B, ENSG00000235159, ENSG00000289044, CDPF1, ENSG00000289858, TTC38, LINC00898, EPIC1, MIR3667HG, BX539320.1, MIR6821, MOV10L1, PANX2, MAPK11, SYCE3, RABL2B, RPL23AP82, MRPS10P2, ARL8B, GRM7, SSUH2, LHFPL4, CPNE9, CAMK1,
TADA3, ARPC4, ARPC4-TTLL3, TTLL3, IL17RC, ENSG00000288550, PRRT3, FANCD2, ENSG00000291078, CSTBP1, SYN2, PPARG, LINC02022, NUP210, ENSG00000223398, FBLN2, GRIP2, CCDC174, AC090957.1, AC087591.1, GALNT15, SATB1, ENSG00000228956, KCNH8, ZNF385D,
RNU6-922P, RARB, TOP2B, MIR4442, ENSG00000272282, OSBPL10-AS1, OSBPL10, ZNF860, CMTM8, AC097639.1, TRIM71, SUSD5, ARPP21, STAC, TRANK1, PLCD1, MYD88, WDR48, SCN11A, MYRIP, EIF1B, ENTPD3-AS1, ENSG00000289169, RPL7AP83, VIPR1,
AC006058.3, C3orf86P, ENSG00000186448, ENSG00000233509, ZNF35, ZNF501, LARS2, ALS2CL, CDC25A, UCN2, SLC26A6, LAMB2, C3orf62, ENSG00000244730, UBA7, CAMKV, RBM5, SLC38A3, C3orf18, PCBP4, ABHD14A-ACY1, ABHD14A, ENSG00000285685, GLYCTK, STAB1,
ITIH3, ITIH4, SFMBT1, ENSG00000280417, SELENOK, ENSG00000289063, CACNA2D3-AS1, CCDC66, FLNB, AC137936.1, CADPS, PRICKLE2, UBA3, ARL6IP5, EIF4E3, GPR27, ENSG00000285708, CCDC137P1, LINC00870, ROBO2, CADM2, VGLL3, ZNF654, C3orf38, CRYBG3,
ENSG00000282527, CLDND1, CLDND1-AS1, CPOX, ST3GAL6, ENSG00000239445, LINC00973, TMEM45A, SENP7, RPL24, ENSG00000244119, BBX, IFT57, ENSG00000242242, NECTIN3, PHLDB2, AC117509.1, TAGLN3, GTPBP8, AC074044.1, BOC, USF3, ZBTB20, ENSG00000288896, GAP43,
LSAMP, LINC03051, ADPRH, ENSG00000272967, POPDC2, COX17, GSK3B, GPR156, STXBP5L, GOLGB1, ENSG00000288868, CD86, ADCY5, ENSG00000244286, 7SK, ITGB5, DAGARR, SLC12A8, SNX4, TXNRD3, ENSG00000244300, RAB43, PLXND1, PIK3R4, ASTE1,
NEK11, NUDT16L2P, TMEM108, RAB6B, AMOTL2, DZIP1L, ENSG00000286396, MRAS, MRPS22, RBP1, SPSB4, AC117383.1, ZBTB38, ENSG00000288585, PCOLCE2, CHST2, PLSCR4, AGTR1, HLTF, HLTF-AS1, TM4SF1, TM4SF1-AS1, EEF1A1P45, WWTR1-AS1, WWTR1,
ENSG00000241143, ENSG00000289086, LOC101928105, MED12L, AADACP1, DHX36, MISO1, ENSG00000240875, LINC02029, SLC66A1LP, SHOX2, LXN, SCHIP1, SPTSSB, PDCD10, MECOM, TERC, Telomerase-vert, GPR160, CLDN11, ENSG00000285218, MIR6828, SLC7A14, ENSG00000289233, LINC00501,
AC007953.1, GNB4, RPL29P34, TTC14, TTC14-DT, CCDC39-AS1, CCDC39, SOX2, ENSG00000289435, AC084211.1, DCUN1D1, LAMP3, VWA5B2, MIR1224, THPO, ENSG00000289500, EPHB3, C3orf70, ETV5, DGKG, ENSG00000226859, AC112907.1, LINC02043, BCL6-AS1, LPP,
LPP-AS2, FLJ42393, CLDN1, IL1RAP, UTS2B, PLAAT1, HES1, ENSG00000225742, LINC02048, CPN2, LINC01972, LINC01968, MIR3137, ENSG00000224614, ENSG00000289747, DYNLT2B, TM4SF19-AS1, ENSG00000272741, ZDHHC1P1, UBXN7-AS1, AC092933.2, ENSG00000232065, PIGZ, ENSG00000272989, ZNF718,
ZNF876P, TMEM271, NEUID, AC019103.1, SPON2, CTBP1-AS, AC147067.1, FGFR3, ASPNAT, ADRA2C, TMEM128, ENSG00000289032, NSG1, MSX1, STK32B, EVC2, CRMP1, ENSG00000289414, LINC02481, ENSG00000245468, SORCS2, AFAP1, HTRA3, CPZ, HMX1,
ENSG00000284636, ENSG00000250634, CC2D2A, ZBED11, ENSG00000288606, LDB2, FAM184B, ENSG00000249453, PPARGC1A, ENSG00000248444, AC092436.3, ENSG00000288940, PCDH7, ENSG00000286596, ENSG00000261761, KLHL5, KLB, RHOH, ENSG00000289761, LIMCH1, AC108050.1, PHOX2B, PHOX2B-AS1, AC105389.1, LINC00682,
ATP10D, ENSG00000286294, NIPAL1, CNGA1, TEC, SLC10A4, OCIAD1, ENSG00000287534, NMU, CEP135, EXOC1-AS1, ARL9, IGFBP7, IGFBP7-AS1, AC111197.1, ADGRL3, MOB1B, MOB1B-AS1, SLC4A4, ADAMTS3, CXCL3, CXCL2, ENSG00000289241, PARM1-AS1, CDKL2,
FAM47E-STBD1, ENSG00000233860, LOC101928893, AC112253.1, PAQR3, ENSG00000249307, RASGEF1B, ENSG00000284516, COQ2, GPAT3, AC108516.1, PKD2, AC131944.1, ENSG00000289034, PYURF, PIGY, PIGY-DT, NAP1L5, GPRIN3, SNCA, CCSER1, UNC5C, ENSG00000271474, ENSG00000224207, DKK2,
SGMS2, MCUB, PLA2G12A, LINC02945, NEUROG2, AC106864.1, UGT8, TRAM1L1, NDST3, PRSS12, PDE5A, BBS7, BBS7-DT, TRPC3, TRPC3-AS1, FGF2, ENSG00000250322, ANKRD50, AC097462.3, PES1P1, AC015631.1, MGARP, AC112236.2, ENSG00000286320, IL15,
INPP4B, ENSG00000245112, HHIP, HHIP-AS1, RN7SKP235, C4orf51, ZNF827, LSM6, POU4F2, MIR4799, ENSG00000287292, DCLK2, LRBA-AS1, RN7SL446P, FBXW7, MIR4453HG, MIR4453, ENSG00000288637, PLRG1, NPY2R, ENSG00000250538, CTSO, PDGFC, ENSG00000250622, GASK1B-AS1,
TMEM144, DDX60, DDX60L, HPF1, ENSG00000229204, GALNTL6, HMGB2, ENSG00000288728, ENSG00000286039, LINC02268, HPGD, ENSG00000251584, VEGFC, WWC2-AS1, CLDN22, CDKN2AIP, ING2-DT, AC074194.1, CCDC110, ENSG00000249679, RNU6-1055P, F11-AS1, FAT1, PLEKHG4B, ENSG00000260774,
AHRR, ZDHHC11B, LOC124906471, ZDHHC11, ENSG00000248949, ENSG00000288549, UBE2QL1, SEMA5A, SNHG18, LINC01513, ENSG00000279450, ANKRD33B, ENSG00000278865, ENSG00000279979, NENFP3, OTULINL, ANKH, ENSG00000272057, MARCHF11, BASP1, BASP1-AS1, ENSG00000248693, GUSBP1, CDH6, DROSHA,
GOLPH3, RNU6-1079P, MTMR12, NPR3, RNU6-923P, ADAMTS12, RXFP3, AMACR, ENSG00000289791, SPEF2, SLC1A3, CPLANE1, CPLANE1-AS1, GDNF, ENSG00000248587, RICTOR, ENSG00000289196, LINC02104, PTGER4, ENSG00000289540, RNU7-161P, PLCXD3, AC008875.3, ENSG00000289056, AC008808.1,
LINC02106, ISL1-DT, ISL1, FST, ENSG00000249069, ENSG00000280159, ENSG00000287367, ESM1, GPX8, CDC20B, MIR449C, PLPP1, SLC38A9, ANKRD55-AS1, ANKRD55, MIER3, PART1, ENSG00000273701, ENSG00000275634, SMIM15, ENSG00000251279, LINC02057, ERBIN, AC010280.1, AC093523.1,
MARVELD2, TMEM171, LOC340090, ENSG00000251604, ENSG00000249157, GCNT4, SV2C, ENSG00000248127, F2RL2, AC008581.1, ZBED3, ZBED3-AS1, PDE8B, WDR41, LHFPL2, VCAN, EDIL3, EDIL3-DT, AC010595.1, COX7C, LYSMD3, ADGRV1, NR2F1-AS1, ENSG00000278905, ENSG00000289274,
ENSG00000287180, GGCTP1, ELL2, AC020900.1, GIN1, PPIP5K2, MACIR, EFNA5, ENSG00000272523, ENSG00000289260, MAN2A1, EPB41L4A-DT, PGGT1B, AC008494.3, LOC105379130, TICAM2, ENSG00000249249, CDO1, LVRN, TNFAIP8, HSD17B4, ENSG00000272139, PRDM6, PRDM6-AS1, CSNK1G3,
ENSG00000288766, ZNF608, GRAMD2B, C5orf63, ENSG00000279446, AC011416.3, FBN2, SLC27A6, CHSY3, ENSG00000251680, PDLIM4, LINC02863, TH2LCRR, KIF3A, LEAP2, AC005355.1, AC008406.3, TGFBI, VTRNA2-1, Vault-3, ENSG00000274934, ENSG00000277524, KLHL3, PKD2L2, ENSG00000250159,
RNU6-1148P, CDC23, MZB1, ENSG00000250692, NRG2, PFDN1, ENSG00000283155, CD14, IK, NDUFA2, MIR3655, ZMAT2, ENSG00000288892, PCDHB1, PCDHB3, PCDHB4, PCDHB6, PCDHB12, PCDHGB1, AC005618.3, PCDHGB5, PCDHGA12, PCDHGC5, PCDH1, SPRY4,
LINC01844, FGF1, PPP2R2B, ENSG00000249669, ARHGEF37, MIR378A, CSF1R, PDGFRB, CD74, NDST1, SYNPO, MYOZ3, ENSG00000250309, DCTN4, SMIM3, GPX3, AC011374.1, SPARC, GALNT10, RN7SL655P, HAND1, AC026688.2, HAVCR2, MED7, ADAM19,
SOX30, C5orf52, ENSG00000279204, UBLCP1, ENSG00000288764, ADRA1B, TTC1, ZBED8, MIR3142HG, TENM2, AC011369.1, ENSG00000253978, RARS1, FBLL1, SLIT3, KCNIP1-AS1, TLX3, FGF18, SH3PXD2B, NEURL1B, ENSG00000288737, LINC01485, ENSG00000251670, MIR4634, SFXN1,
ENSG00000280139, RN7SL684P, MIR4281, TSPAN17, UNC5A, FGFR4, NSD1, RGS14, PFN3, ENSG00000279821, ENSG00000248996, DOK3, N4BP3, COL23A1, AACSP1, ZFP2, ZNF454, ADAMTS2, LOC107986494, ENSG00000250999, CBY3, MAML1, TBC1D9B, RASGEF1C, MAPK9,
MAPK9-DT, GFPT2, ENSG00000250900, SNORD96A, DUSP22, ENSG00000287265, MIR6720, MYLK4, ENSG00000230438, SERPINB9, AL445309.1, SLC22A23, FAM50B, KU-MEL-3, AL359643.2, NRN1, DSP, BMP6, SMIM13, AL008729.2, RNF182, LINC01108, ENSG00000234261, ENSG00000289863, RBM24,
ENSG00000287559, ENSG00000288812, FAM8A1, ENSG00000286885, ID4, MBOAT1, ENSG00000227803, ENSG00000289981, AL031767.2, RIPOR2, H3C1, H4C1, H3C2, HFE, H4C3, H2AC6, H2BC4, H1-4, ENSG00000291338, ENSG00000289117, H3C4, H2AC7, H2BC7, ENSG00000282988, H4C5,
H3C6, H2AC9P, H2AC10P, H2BC10, ENSG00000290789, H3C9P, BTN2A3P, BTN2A1, BTN1A1, HCG11, H2BC11, H2AC11, MIR3143, H2AC12, ZNF391, AL021918.3, LINC01012, H3C10, H2AC16, H1-5, H4C13, H2BC17, H2AC17, ENSG00000291008, ZSCAN16-AS1,
ENSG00000226314, PGBD1, SCAND3, SCAND3-AS1, ENSG00000225173, AL645939.4, AL645939.5, TRIM15, HLA-L, DHX16, DDR1, PSORS1C1, HCG27, AL662844.4, HLA-C, ENSG00000288813, AIF1, SNORA38, ENSG00000291302, ENSG00000263020, VWA7, LSM2, HSPA1A, HSPA1L, ENSG00000244255,
CFB, PRRT1, ENSG00000225914, AL645941.3, MIR6834, RGL2, ENSG00000289100, ITPR3, GRM4, SCUBE3, RNF8, CMTR1, ENSG00000204110, BTBD9-AS1, LRFN2, MDFI, TFEB, GUCA1A, UBR2, RPL7L1, PEX39, PPP2R5D, PPP2R5D-DT, PTK7, ENSG00000272170,
TTBK1, SPATS1, CDC5L, RUNX2, ENSG00000271857, ENSG00000216775, LINC01564, LRRC1, KIAA1586, COL19A1, SDHAF4, KHDC1-AS1, ENSG00000243501, ENSG00000239626, CGAS, CD109, CD109-AS1, COL12A1, COX7A2, IRAK1BP1, HMGN3-AS1, ENSG00000231533, LCA5, AL391840.3, SH3BGRL2,
ENSG00000235357, LINC02542, TPBG, ENSG00000286875, SNAP91, RIPPLY2, AL139232.1, MRAP2, TBX18, LOC124901355, ENSG00000111850, PNRC1-DT, UBE2J1, RRAGD, CASP8AP2, MAP3K7, FUT9-DT, FUT9, KLHL32, POU3F2, TSTD3P, ENSG00000216378, POPDC3, CD24, ENSG00000289433,
Z95118.2, FIG4, AK9, GPR6, LOC105377940, Z97989.1, FYN-DT, LINC02541, ENSG00000289198, ENSG00000285446, ZUP1, FAM162B, FAM184A, GJA1, RNF217, RNF217-AS1, MTCL3, ENSG00000255330, PTPRK, L3MBTL3, SAMD3, TMEM200A, SMLR1, EPB41L2, AKAP7,
CCN2, LINC01013, EYA4, TCF21, TARID, LOC128092253, ENSG00000290029, PDE7B-AS1, NDUFS5P1, SLC35D3, IL20RA, PERP, ARFGEF3, HEBP2, LOC124900217, ADGRG6, HYMAI, LOC100131041, STX11, ENSG00000289851, SAMD5, UST, TAB2, NUP43, RAET1K,
ULBP3, CCDC170, SYNE1-AS1, RGS17, RPL31P29, TMEM242, ENSG00000271040, ENSG00000218226, EZR-AS1, AL627422.2, LINC02901, TAGAP, ENSG00000288845, LPAL2, LOC102724087, MAP3K4, MAP3K4-AS1, ENSG00000286805, C6orf118, ENSG00000112541, LINC00602, ENSG00000223485, THBS2, AL009176.1, AL135910.1,
FAM20C, AC093627.3, ENSG00000249852, PDGFA, COX19, AC073957.2, GPER1, TMEM184A, ELFN1-AS1, LOC107986760, ENSG00000283991, AC092428.1, RADIL, ZNF890P, TNRC18, ENSG00000290091, LINC02983, AC006483.2, NXPH1, THSD7A, DGKB, LOC105375170, AC003986.2, TWIST1, MACC1,
GIRGL, ITGB8-AS1, SP8, RAPGEF5, HYCC1, GSDME, ENSG00000290106, SNX10-AS1, LINC02981, HOXA1, HOTAIRM1, ENSG00000276528, ENSG00000274396, ENSG00000274864, ENSG00000276771, ENSG00000277694, ENSG00000253552, HOXA-AS3, AC004549.1, JAZF1, ENSG00000234336, AC005013.1, TRIL, ENSG00000235669, SCRN1,
ADCYAP1R1, AC018637.1, AVL9, NT5C3A, ENSG00000228015, BMPER, DPY19L2P1, ELMO1, EPDR1, VPS41, YAE1-DT, YAE1, ENSG00000188185, GLI3, AC010132.4, LOC124901619, ENSG00000229497, URGCP, URGCP-MRPS24, LINC00957, ENSG00000285596, ENSG00000290758, CAMK2B, TMED4, AC004938.2,
NACAD, ADCY1, SYSRN, IGFBP1, IGFBP3, ENSG00000224547, AC004869.2, AC004870.4, TNS3, DDC-AS1, DDC, GRB10, EGFR, EGFR-AS1, ZNF713, ENSG00000249773, PHKG1, ENSG00000227397, LINC02848, AC092634.4, ENSG00000227910, ENSG00000287588, ENSG00000286456, AC073210.3, ENSG00000229886,
LINC00174, LINC03011, ENSG00000289177, GTF2IRD1P1, TYW1, AUTS2, CT66, TYW1B, MLXIPL, METTL27, ELN, CLIP2, ENSG00000287815, ENSG00000242073, POM121C, CCL24, STYXL1, MDH2, GSAP, PTPN12, ENSG00000289996, HGF, CROT, TP53TG1, ENSG00000273623,
ENSG00000276185, ZNF804B, DPY19L2P4, AC000065.2, COL1A2, SGCE, PEG10, PPP1R9A, PON3, ENSG00000290101, DYNC1I1, SEM1, SMURF1, ZBED8L, ZNF655, ENSG00000272647, AZGP1, LOC105375423, ZSCAN21, MIR4658, ENSG00000289690, ENSG00000289691, TSC22D4, ENSG00000289760, NYAP1,
AC092849.3, LRCH4, FBXO24, PCOLCE, PCOLCE-AS1, GNB2, EPHB4, NAT16, IFT22, COL26A1, ENSG00000278586, AC073517.1, DPY19L2P2, PMPCB, AC005050.3, LOC105375440, ENSG00000226965, MDFIC, CAV2, CAV2-DT, ENSG00000287829, CTTNBP2, LSM8, ANKRD7, AASS,
ENSG00000234418, NDUFA5, GCC1, LRRC4, ENSG00000292309, PRRT4, IRF5, TSPAN33, LOC105375501, ENSG00000290319, UBE2H, ENSG00000244036, PODXL, PLXNA4, BPGM, AGBL3, AC015987.1, CHRM2, PARP12, DENND11, SSBP1, WEE2-AS1, TRBV30, ENSG00000289938, MIR6892,
CNTNAP2, AC073314.1, ZNF777, ENSG00000288997, ZNF767P, SMARCD3, AC005486.1, WDR86, WDR86-AS1, PRKAG2, ENSG00000239911, PAXIP1-DT, EN2, EN2-DT, RNF32, RNF32-DT, MNX1, ENSG00000243479, ENSG00000236018, ENSG00000233038, ENSG00000279852, FAM86B3P, CLDN23, AC022784.2, MIR124-1HG,
MIR124-1, SOX7, SOX7-AS1, XKR6, MTMR9, AF131216.4, ENSG00000255144, FAM86B1, AC145124.1, TRMT9B, RNU6-842P, AC079193.2, MTMR7, SH2D4A, RPL30P9, SLC18A1, HR, BMP1, AC037459.3, ENSG00000248235, AC105046.2, CHILL1, LOXL2-AS1, LOXL2, LOC105379327,
ENSG00000289461, ENSG00000253535, NEFM, AF106564.1, NEFL, AC107373.3, ENSG00000287185, PNMA2, STMN4, TRIM35, PTK2B, SCARA3, CCDC25, ELP3, FBXO16, EXTL3-AS1, AC084262.1, AC131254.2, RBPMS, RBPMS-AS1, TEX15, UNC5D, AC124067.1, BRF2, AC084024.3,
ENSG00000289104, TACC1, PLEKHA2, ADAM32, RPL7AP80, ZMAT4, SFRP1, GOLGA7, ENSG00000289603, PLAT, HGSNAT, ENSG00000279881, ALKAL1, ENSG00000270980, FAM110B, TOX-DT, TOX, CA8, AC068389.1, CHD7, MIR124-2HG, CYP7B1, AC104232.3, DNAJC5B, ARFGEF1-DT,
C8orf34, SULF1, SLCO5A1, SLCO5A1-AS1, NCOA2, EYA1, MSC-AS1, MSC, ENSG00000250979, TERF1, STAU2-AS1, JPH1, GDAP1, ZFHX4, IL7, ENSG00000285744, STMN2, RN7SL107P, ZNF704, AC012533.1, SNX16, LINC02235, LRRCC1, RBIS, ENSG00000254182,
C8orf88, PIP4P2, GEM, UQCRB, UQCRB-AS1, SDC2, CPQ, TSPYL5, MATN2, NIPAL2, ANKRD46, NCALD, ENSG00000253633, CTHRC1, RIMS2, ZFPM2, ENSG00000251003, ENSG00000253582, ANGPT1, TRPS1, RAD21, RAD21-AS1, MIR3610, TNFRSF11B, CCN3,
ENPP2, SNTB1, ENSG00000272502, KLHL38, FAM91A1, FER1L6-AS1, ZNF572, LINC00861, CASC8, CASC11, MIR1207, EFR3A, TMEM71, SLA, ENSG00000225259, LOC124900268, AC083843.2, FAM135B, KCNK9, ENSG00000280326, ENSG00000279786, LY6K, ENSG00000253196, LY6S-AS1, MAFA,
AC067930.3, ENSG00000255050, NAPRT, ENSG00000279605, AC105219.2, SACK1H, IQANK1, MIR4664, MIR661, SCX, SLC39A4, GPT, LRRC24, ZNF251, ZNF16, ZNF252P-AS1, ZNF252P, LOC124902108, KANK1-AS1, ENSG00000228322, GLIS3, SLC1A1, JAK2, PDCD1LG2, ENSG00000233367,
ENSG00000288876, ENSG00000237137, TTC39B, BNC2, HAUS6, KLHL9, MIR31HG, CDKN2B, ELAVL2, AL161628.1, PLAA, LINGO2, TMEM215, PRSS3, SPMIP6, ENSG00000232983, CNTFR, ARID3C, LOC730098, AL162231.2, ENSG00000261215, FANCG, STOML2, NPR2, FAM221B,
ENSG00000285645, PAX5, EXOSC3, DCAF10, IGFBPL1, ENSG00000291061, TRPM3, LINC01504, ENSG00000224825, PRUNE2, FRMD3, IDNK, QNG1, NTRK2, TUT7, DAPK1, CTSL, MIR4289, AL390791.1, SHC3, ENSG00000231799, ENSG00000289123, ROR2, ENSG00000225511, ENSG00000290644,
ENSG00000229530, OGN, ANKRD19P, LOC101929748, ENSG00000288271, PHF2, SLC35D2, CTSV, CCDC180, TMOD1, GABBR2, ANKS6, RN7SL794P, STX17, ENSG00000255145, ERP44, INVS, ALDOB, ENSG00000270982, NIPSNAP3A, FKTN, FKTN-AS1, ENSG00000226825, ENSG00000289987, KLF4,
PALM2AKAP2-AS1, SVEP1, ZNF483, GNG10, SUSD1, ENSG00000225513, ZNF883, ENSG00000291094, ZFP37, ZNF618, COL27A1, ATP6V1G1, PAPPA, ENSG00000226604, AL137024.1, BRINP1, MEGF9, GSN, GSN-AS1, GGTA1, PTGS1, AL359636.1, AL359636.2, RC3H2, RABGAP1,
ENSG00000286718, LHX2, AC006450.1, OLFML2A, SCAI, PPP6C, RN7SL30P, PBX3, LOC101929116, MVB12B, GARNL3, SH2D3C, AL162586.2, ENSG00000234771, MIR199B, GOLGA2, SWI5, TRUB2, COQ4, URM1, ZDHHC12, ENSG00000223478, ENDOG, MIGA2, ENSG00000226355,
UBE2V1P4, TOR1B, GPR107, ENSG00000289226, HMCN2, QRFP, PLPP7, TTF1, SNORD24, DBH, SARDH, LINC02247, AL669970.2, COL5A1, OLFM1, PPP1R26, NACC2, LHX3, ENSG00000279813, EGFL7, DIPK1B, SNORA17B, AJM1, ENTPD2, RNF224,
STPG3, BX255925.1, BX255925.4, MT-TT, MT-TP, PRKX, SHROOM2, WWC3, CLCN4, TRAPPC2, OFD1, GPM6B, ASB9, ENSG00000289237, GRPR, CTPS2, NHS, PPEF1, PHKA2, ENSG00000286724, SH3KBP1, BCLAF3, MAP7D2, CNKSR2, LOC124905258,
MBTPS2, ARX, DMD, TMEM47, PRRG1, ENSG00000250349, DYNLT3, SRPX, LOC124905176, TSPAN7, AL592164.1, AL592164.2, LINC03053, CXorf38, MAOA, ENSG00000231566, CHST7, SLC9A7, ENSG00000235636, PORCN, PORCN-DT, CCDC120, ENSG00000288053, ENSG00000280116, ENSG00000289245,
CCDC22, ENSG00000230216, USP27X-DT, USP27X, SHROOM4, NUDT10, MAGED1, KDM5C, AC233728.1, HUWE1, WNK3, FGD1, USP51, ENSG00000288739, ENSG00000233661, AL034397.2, IGBP1, KIF4A, PDZD11, FOXO4, MED12, INGX, NHSL2, CITED1, PHKA1,
CHIC1, MAP2K4P1, JPX, ENSG00000274430, ENSG00000276784, MIR374A, MIR545, FTX, ENSG00000277922, SLC16A2, ZDHHC15, MAGEE1, ATRX, RPS6KA6, HDX, DACH2, PABPC5, PABPC5-AS1, SRPX2, ARMCX4, ARMCX6, ENSG00000228275, ARMCX5, ARMCX5-GPRASP2, ENSG00000223546,
BEX1, TCEAL8, BEX2, TCEAL7, BEX3, TCEAL1, RAB9B, SLC25A53, RADX, MORC4, RBM41, PSMD10, ATG4A, PAK3, DCX, PLS3, PLS3-AS1, DANT2, WDR44, IL13RA1, LONRF3, SLC25A43, NKRF, ENSG00000289864, NKAP,
LAMP2, XIAP, SMARCA1, ENSG00000235189, ELF4, FRMD7, MBNL3, HS6ST2, MOSPD1, SMIM10, RTL8B, RTL8A, SAGE1, CT45A10, RBMX, ATP11C, LINC00632, LDOC1, SPANXA2-OT1, IDS, TMEM185A, MAMLD1, MTMR1, CD99L2, PASD1,
BGN, SNORA70, GDI1, SLC10A3, GAB3, MPP1, BRCC3, VBP1, ZFY, DDX3Y, TXLNGY, BCORP1, EIF1AY, TTTY10
